Set: trisomy
Species: Homo sapiens
Database: Harmonizome dataset GeneRIF Biological Term Annotations
Description: presence of an extra chromosome in an otherwise diploid chromosome set (Mammalian Phenotype Ontology, MP_0004027)
Set type: biological term
Association: gene-biological term associations from literature-supported statements describing functions of genes
Measurement: association by literature curation

Genes (77):
ADAM12, AFP, AHSG, AKT3, ALS2, ANG, APCDD1, APP, ATM, BCL2, BMP2, CBS, CCND1, CD19, CD34, CGA, COL1A1, COL6A1, COL6A2, CREBBP, DYRK1A, ERG, FAS, FBXW7, FLT3,
FOXP1, GATA1, HAND2, HOXA@, IDH2, IGF2, ITGA4, ITGAL, ITGAM, ITGB1, ITGB2, ITGB7, JAK2, KIT, KMT2A, LBH, LGALS13, MN1, MS4A1, MTR, MYC, MYD88, NDNF, NFATC1, NFKB2,
NOTCH1, NPM1, NQO1, PAPPA, PGF, PLAC4, PRDM16, PTPRC, RACK1, REST, RUNX1, SERPINB2, SHH, SLC19A1, SOD1, SYNJ1, TCN1, TERC, TFAP2B, TFF1, TFF2, TFF3, TP53, UGT1A1, VAPA,
VEGFA, YWHAG
